GO term: epidermal growth factor receptor activity
Species: Mus musculus
Database: Gene Ontology annotations
Description: Combining with an epidermal growth factor receptor ligand and transmitting the signal across the plasma membrane to initiate a change in cell activity.
Identifier: GO:0005006
Synonyms: EGF receptor activity; EGFR; epidermal growth factor-activated receptor activity; TGF-alpha receptor activity; transforming growth factor-alpha receptor activity
Parent terms: is a transmembrane receptor protein tyrosine kinase activity
Aspect: molecular function
Evidence codes: IDA direct assay; IEA electronic annotation; IGI genetic interaction; IMP mutant phenotype; ISO sequence orthology; ISS sequence or structural similarity

Genes annotated directly (4):
- Efemp1 (epidermal growth factor-containing fibulin-like extracellular matrix protein 1): enables, ISS; IEA; ISO
- Egfr (epidermal growth factor receptor): contributes to, ISO | enables, IDA (directly positively regulates molecular adaptor activity) PMID:11823423; IDA PMID:11940581; IDA PMID:14712229; IGI with Erbb2 PMID:16357442; 11 more
- Erbb4 (erb-b2 receptor tyrosine kinase 4): enables, IGI with Hbegf (part of ERBB2-ERBB4 signaling pathway; occurs in plasma membrane; directly positively regulates protein tyrosine kinase activity) PMID:12621152
- Nrg2 (neuregulin 2): enables, ISO
